Organism: Mus musculus
Source: singleCellBase
Tissue: Diaphragm

Markers, PMID 30283141 (1):
Cd19

Cell type: B cells, Diaphragm
Papers: Single-cell transcriptomics of 20 Mouse organs creates a Tabula Muris
